impaired discrimination learning
Mus musculus, Mouse Genome Informatics, Mammalian Phenotype annotations of single-gene genotypes

impaired ability to exhibit a differential response to different stimuli that is achieved by the reinforcement of the desired response for each particular stimulus

Identifier: MP:0012296
Parent terms: is a abnormal discrimination learning; is a impaired learning
Child terms with annotated genes: impaired social transmission of food preference (11)

Genes whose perturbation gives this phenotype (3):
- Akt3 (Akt serine/threonine kinase 3): Akt3<tm1Mbb>/Akt3<tm1Mbb> PMID:28467426
- Grm5 (glutamate receptor, metabotropic 5): Grm5<tm1Rod>/Grm5<tm1Rod> PMID:30401923
- Shank3 (SH3 and multiple ankyrin repeat domains 3): Shank3<tm2Gfng>/Shank3<+> PMID:27189882

Further genes annotated to more specific terms (11):
Cacna1b Camkk2 Hprt1 Itpr3 Kcnab1 Nrep Rasgrf1 Syn1 Syn3 Syt4 Tbr1
